Organism: Homo sapiens
Source: Harmonizome dataset DISEASES Text-mining Gene-Disease Association Evidence Scores
Set type: disease
Association: gene-disease associations from automated text-mining of biomedical literature
Measurement: association by text-mining

Genes (172):
LGALS3 TG KRT19 SMIM19 CITED1 RET CSNK1G2 TFF3 CALCA TM7SF2 SLC25A32 CYS1 TPO RXRB NKX2-1 RDH10 TRIM2 DIO1 NIBAN1 SLC5A5 S100A4 PCSK2 MIR346 RASSF10 TP53
RASSF6 SSTR4 FOXE1 ZNHIT2 ADAT2 FCGBP MCM7 CAVIN2 CDH1 SSTR3 HRAS STT3A NOP53 RASSF3 SERP1 CD83 SAV1 CTNS MIR181C GNPDA1 MRO NR4A1 MT1X RAD9A CCDC6
SSTR1 RAB23 PAX8 AP1G1 MCM2 TERT OGN NTHL1 CKS2 KRT20 SLC6A7 RASSF2 MIR197 SSTR5 AURKC THADA TSHR NID2 STK3 TPT1 EPHA5 PCNA MIR191 ACTB MCM5
SMUG1 TDG CDKN1B ACTG1 RASSF5 DPEP1 CCNG2 TRIB1 STK26 TMEM127 RARB SHMT2 EPHA3 CTNNB1 SSTR2 GDF15 EPHA7 DPP9 MMP16 ARG2 IL6ST CCND1 EPHA1 DPP8 ECM1
DIO2 S100A11 NR4A3 FLAD1 RFX1 FANCB TOB1 CDKN1C MMP1 HLA-DMA B4GALNT2 MIR100 SLC2A1 VDAC1 ANXA4 SPAG9 CTSB CDC25B SDHAF2 EBAG9 THY1 FGF2 HPN TGFB1 EPHB2
PTGS2 LGALS1 EPHB4 B3GAT1 SST ST14 S100A9 SLC1A5 NHS UBC GNAS RPSA RPS27A HSD17B1 SDHA UNG CYP24A1 KRAS CDK6 THRA HNRNPDL AKT3 H2AX SHMT1 AK6
TIMP4 SLC26A4 MIR222 MMP14 PRDX2 BAG1 HNRNPC CCKAR UBB FOSL1 RARA OPA1 PTMS FASLG VEGFC KRT14 PPBP CHGA SYP CDKN1A ENO2 CD5

Gene set: follicular adenoma
